Pathway: systemic lupus erythematosus pathway
Species: Homo sapiens
Database: Rat Genome Database Pathway Ontology annotations
Description: Systemic lupus erythematosus (SLE) is an autoimmune condition that can affect many parts of the body and which, although treatable, does not have a cure. Activation of complement and deregulations of immune regulatory and signaling pathways contribute in ways that are incompletely understood.
Identifier: PW:0001023
Synonyms: SLE pathway
Parent terms: is a immune system disease pathway
Evidence codes: IEA electronic annotation

Genes annotated directly: IEA from KEGG (136):
ACTN1, ACTN2, ACTN3, ACTN4, C1QA, C1QB, C1QC, C1R, C1S, C2, C3, C4A, C4B, C5, C6, C7, C8A, C8B, C8G, C9, CD28, CD40, CD40LG, CD80, CD86,
CTSG, ELANE, FCGR1A, FCGR2A, FCGR2B, FCGR2C, FCGR3A, FCGR3B, GRIN2A, GRIN2B, H2AB1, H2AB2, H2AB3, H2AC1, H2AC11, H2AC12, H2AC13, H2AC14, H2AC15, H2AC16, H2AC17, H2AC18, H2AC19, H2AC20, H2AC21,
H2AC25, H2AC4, H2AC6, H2AC7, H2AC8, H2AJ, H2AX, H2AZ1, H2AZ2, H2BC1, H2BC10, H2BC11, H2BC12, H2BC13, H2BC14, H2BC15, H2BC17, H2BC18, H2BC21, H2BC26, H2BC3, H2BC4, H2BC5, H2BC6, H2BC7,
H2BC8, H2BC9, H2BW1, H2BW2, H3-3A, H3-3B, H3-4, H3-5, H3C1, H3C10, H3C11, H3C12, H3C13, H3C14, H3C15, H3C2, H3C3, H3C4, H3C6, H3C7, H3C8, H4C1, H4C11, H4C12, H4C13,
H4C14, H4C15, H4C16, H4C2, H4C3, H4C4, H4C5, H4C6, H4C7, H4C8, H4C9, HLA-DMA, HLA-DMB, HLA-DOA, HLA-DOB, HLA-DPA1, HLA-DPB1, HLA-DQA1, HLA-DQA2, HLA-DQB1, HLA-DRA, HLA-DRB1, HLA-DRB3, HLA-DRB4, HLA-DRB5,
IFNG, IL10, MACROH2A1, MACROH2A2, RO60, SNRPB, SNRPD1, SNRPD3, SSB, TNF, TRIM21
